# Coronary artery disease

Organism: Homo sapiens
Source: Enrichr library Jensen DISEASES
Set type: genes associated with a disease
Resource: http://diseases.jensenlab.org/

Genes (205):
THBD, TET1, TLR4, PPARA, P2RY12, CYP3A4, TNF, ABCA1, SELE, ADRB1, TNNT2, KLK4, SAMHD1, F2, ADM, LDLR, ITGB3, PON2, APOM, TFPI, PLG, CD79A, APOH, HCK, EFS,
NOS3, KANTR, DSE, TRIB1, MRAS, PAPPA, RETN, SELP, REN, DPP4, MEF2A, VEGFA, IGF1, ALDH2, USF1, GDF15, NPPA, TGFB1, UTS2, KNG1, SPP1, ETV3, SORT1, MYDGF, AGTR1,
PPARG, ALOX5AP, ITGA2, ZIC3, PDE5A, INS, F7, CETP, VWF, PF4, ATP12A, ICAM1, MTHFR, PPIG, PHACTR1, ADRB2, CD1A, MPO, LDB3, VCAM1, HLA-DOB, ALB, APOA4, MON2, SHBG,
IL1B, ERAS, SERPINE1, CD4, CCL2, PON3, CD40LG, APOA5, F3, APOE, ADIRF, ACE2, F2R, MMP3, XK, PCSK9, ADAMTS7, RYR2, PTGS2, MGAM, NPPB, XIRP1, PSRC1, PROM1, MLX,
GP1BA, GOT2, ACSL6, AHSG, CD34, BBS2, F10, RNH1, COG2, OLR1, LATS2, CD36, LPL, GP6, SCARB1, ITGA2B, LEP, ACSL5, MHRT, IL6, GJA4, SERPINC1, CYBA, HSA-MIR-126-3P, ACE,
EDN1, KDR, ESAM, CSF1R, SMUG1, SCAI, TNNI3, APOC3, PGF, CELSR2, PON1, FABP3, SLC22A4, HSPD1, PLA2G1B, CXCL8, IRF6, WDTC1, THBS4, CCR2, ANGPT1, TNFRSF11B, APOA2, CD40, CD68,
ABCG8, ATP4A, IL18, NPC1L1, CX3CL1, CPB2, LGALS3, POU2F3, CST3, AGT, CDKN2B-AS1, CD1C, CYP2C19, MTTP, TNNT1, PLTP, PTGS1, DLL1, LCAT, APOC1, PTGIR, LPA, SERPINF2, NPPC, KIF6,
APLN, PPBP, HMGCR, GGT1, PTH, ZG16B, APOA1, APOB, LIPC, MMP9, GNB3, CHD1L, APOC2, PLA2G2A, PLA2G7, MLKL, LTA, LPXN, LIPG, MMP1, SULT1E1, VPS51, IL4I1, CCL5, CRP,
PLA2G10, AAAS, VASP, FGB, ADIPOQ
